# Synthesis And Processing Of GAG GAGPOL Polyproteins

Organism: Homo sapiens
Source: miEAA, miRPathDB Reactome mature

microRNAs (16):
- hsa-miR-130a-3p
- hsa-miR-130b-3p
- hsa-miR-152-3p
- hsa-miR-301a-3p
- hsa-miR-301b-3p
- hsa-miR-34c-5p
- hsa-miR-3666
- hsa-miR-378a-3p
- hsa-miR-4295
- hsa-miR-449a
- hsa-miR-454-3p
- hsa-miR-4797-5p
- hsa-miR-488-3p
- hsa-miR-653-5p
- hsa-miR-6716-5p
- hsa-miR-6730-5p
